Organism: Homo sapiens
Source: Enrichr library PFOCR Pathways 2023
Set type: genes read from a pathway figure of a published paper
Resource: https://pfocr.wikipathways.org/

Genes (9):
TSC1 BAD BAX AKT1 EIF4E MTOR RHEB TSC2 DEPTOR

Set: PMC3660063 F3
Study: PMC3660063
